microRNA set: Alkbh6
Species: Mus musculus
Database: miEAA, NPInter mature

microRNAs (7):
mmu-miR-10a-5p mmu-miR-10b-5p mmu-miR-149-5p mmu-miR-29b-3p mmu-miR-29c-3p mmu-miR-338-3p mmu-miR-378a-3p
